organism morphology variant
Caenorhabditis elegans, WormBase phenotype annotations

Animals exhibit variations in the form, structure or composition of any part of their anatomy compared to control animals.

Identifier: WBPhenotype:0000535
Parent terms: is a morphology phenotype
Child terms with annotated genes: lumpy (23); organism morphology variable (34); body region morphology variant (1713); organism segment morphology variant (1709); developmental morphology variant (143); sexually dimorphic morphology variant (337); maternal effect morphology variant (1); abnormal accumulation of vacuoles (83)
Further genes annotated only to more specific terms: 1629

Genes whose perturbation gives this phenotype (408):
- abi-1: (RNAi) WBPaper00005654; (RNAi) WBPaper00024614; (RNAi) WBPaper00027756; 1 more
- ada-2: (RNAi) WBPaper00006395
- adsl-1: (RNAi) WBPaper00004402
- ahcy-1: (RNAi) WBPaper00024497
- ani-2: (RNAi) WBPaper00005654
- ant-1.3: (RNAi) WBPaper00029258
- apr-1: (RNAi) WBPaper00004402; (RNAi) WBPaper00006395; (RNAi) WBPaper00004509
- aptf-2: (RNAi) WBPaper00005654; (RNAi) WBPaper00006395
- aptf-3: (RNAi) WBPaper00005599
- arf-5: (RNAi) WBPaper00027756
- arp-6: (RNAi) WBPaper00005654
- asg-1 (putative ATP synthase subunit g 1, mitochondrial): (RNAi) WBPaper00004402; (RNAi) WBPaper00006395
- baf-1: (RNAi) WBPaper00024497
- bcas-2: (RNAi) WBPaper00006395; (RNAi) WBPaper00029258
- bli-3: (RNAi) WBPaper00006395
- bus-24 (Post-GPI attachment to proteins factor 2-like): (RNAi) WBPaper00006395
- bus-8B: (RNAi) WBPaper00005654
- C01B4.6: (RNAi) WBPaper00006395
- C05C10.5 (Cytochrome P450;USH2A;uncharacterized protein): (RNAi) WBPaper00005654
- C15A11.2: (RNAi) WBPaper00029258
- C16D2.1: (RNAi) WBPaper00027756
- C17B7.4: (RNAi) WBPaper00029258
- C27D9.1: (RNAi) WBPaper00005599
- C27F2.10: (RNAi) WBPaper00005599; (RNAi) WBPaper00005654; (RNAi) WBPaper00006395
- cah-4: (RNAi) WBPaper00006395
- cap-2 (F-actin-capping protein subunit beta): (RNAi) WBPaper00005654; (RNAi) WBPaper00029258
- cbp-3: (RNAi) WBPaper00029258
- cct-4: (RNAi) WBPaper00005654
- cdc-25.2: (RNAi) WBPaper00005654; (RNAi) WBPaper00006395
- cdc-37: (RNAi) WBPaper00005654
- cdc-42: (RNAi) WBPaper00005654
- cdk-12: (RNAi) WBPaper00005654; (RNAi) WBPaper00027756
- cdk-2 (Cyclin-dependent kinase 2;cyclin-dependent kinase): (RNAi) WBPaper00005654; (RNAi) WBPaper00006395
- cdk-8: (RNAi) WBPaper00027756
- cdl-1: (RNAi) WBPaper00005654
- cdt-1: (RNAi) WBPaper00029258
- cec-7: (RNAi) WBPaper00026615
- ceh-13: (RNAi) WBPaper00024497; (RNAi) WBPaper00029258
- ceh-16: (RNAi) WBPaper00037678
- ceh-20: (RNAi) WBPaper00006395
- ceh-32: (RNAi) WBPaper00027756
- ceh-6: (RNAi) WBPaper00006395
- cel-1 (mRNA guanylyltransferase): (RNAi) WBPaper00004402; (RNAi) WBPaper00006395
- chk-1: (RNAi) WBPaper00005654
- chs-2: (RNAi) WBPaper00005654
- cir-1: (RNAi) WBPaper00029258
- cki-1: (RNAi) WBPaper00003201
- clr-1: (RNAi) WBPaper00006395
- col-110: (RNAi) WBPaper00006395
- col-114: (RNAi) WBPaper00006395
- col-117: (RNAi) WBPaper00006395
- col-122: (RNAi) WBPaper00006395
- col-125: (RNAi) WBPaper00006395
- col-139: (RNAi) WBPaper00006395
- col-154: (RNAi) WBPaper00006395
- col-155: (RNAi) WBPaper00006395
- col-157: (RNAi) WBPaper00006395
- col-166: (RNAi) WBPaper00006395
- col-167: (RNAi) WBPaper00006395
- col-168: (RNAi) WBPaper00006395
- col-169: (RNAi) WBPaper00006395
- col-170: (RNAi) WBPaper00006395
- col-3: (RNAi) WBPaper00006395
- col-34: (RNAi) WBPaper00006395
- col-35: (RNAi) WBPaper00029258
- col-44: (RNAi) WBPaper00006395
- col-92: (RNAi) WBPaper00006395
- col-93: (RNAi) WBPaper00006395
- col-94: (RNAi) WBPaper00006395
- col-97: (RNAi) WBPaper00006395
- col-98: (RNAi) WBPaper00006395
- cpz-1: (RNAi) WBPaper00006379
- csc-1: (RNAi) WBPaper00029258
- csnk-1: (RNAi) WBPaper00006395; (RNAi) WBPaper00027756
- cye-1: (RNAi) WBPaper00006395
- cyk-4: (RNAi) WBPaper00004651
- cyp-42A1: (RNAi) WBPaper00029258
- D2096.14: (RNAi) WBPaper00027756
- die-1: (RNAi) WBPaper00005654
- din-1: (RNAi) WBPaper00027756
- dlc-1: (RNAi) WBPaper00005654; (RNAi) WBPaper00006395
- dnsn-1: (RNAi) WBPaper00005654
- dohh-1 (Deoxyhypusine hydroxylase): (RNAi) WBPaper00005654; (RNAi) WBPaper00036429
- dpy-13 (Cuticle collagen dpy-13): (RNAi) WBPaper00006395
- dpy-2: (RNAi) WBPaper00005654
- dpy-22: (RNAi) WBPaper00027756; (RNAi) WBPaper00024228
- dpy-30 (Dosage compensation protein dpy-30): (RNAi) WBPaper00027756
- drl-1: (RNAi) WBPaper00005654
- dsh-1: (RNAi) WBPaper00026633
- dsh-2: (RNAi) WBPaper00005654; (RNAi) WBPaper00006395; (RNAi) WBPaper00026633; 1 more
- duox-2: (RNAi) WBPaper00006395
- dxbp-1: (RNAi) WBPaper00004402; (RNAi) WBPaper00006395; (RNAi) WBPaper00029258
- eat-3: (RNAi) WBPaper00005654
- eff-1: (RNAi) WBPaper00006395
- egl-18: (RNAi) WBPaper00027756
- egl-27: (RNAi) WBPaper00005654; (RNAi) WBPaper00006395; (RNAi) WBPaper00027756
- ego-1: (RNAi) WBPaper00027756
- eif-3.B: (RNAi) WBPaper00005654
- eif-3.F: (RNAi) WBPaper00005654
- eif-3.G: (RNAi) WBPaper00005654
- elb-1: (RNAi) WBPaper00024497; (RNAi) WBPaper00037678
- elc-2: (RNAi) WBPaper00037678
- elt-1: (RNAi) WBPaper00006395
- elt-2: (RNAi) WBPaper00037678
- emb-4: (RNAi) WBPaper00006395
- etr-1: (RNAi) WBPaper00005654
- evl-20: (RNAi) WBPaper00005654
- exc-5: (RNAi) WBPaper00005032
- exos-4.1: (RNAi) WBPaper00024497
- eya-1: (RNAi) WBPaper00026796
- F23B12.4: (RNAi) WBPaper00006395; (RNAi) WBPaper00024497
- F23H11.5: (RNAi) WBPaper00005654
- F31C3.6: (RNAi) WBPaper00004402
- F31F4.1: (RNAi) WBPaper00005654
- F32B5.9: (RNAi) WBPaper00006379
- F33D4.6: (RNAi) WBPaper00027756
- F42A8.1: (RNAi) WBPaper00005654
- F49B2.6: (RNAi) WBPaper00006395
- F49C12.11: (RNAi) WBPaper00027756
- F49C12.12 (DUF1648 domain-containing protein;Ribonuclease kappa): (RNAi) WBPaper00027756
- F54C9.9: (RNAi) WBPaper00029258
- F54D5.5: (RNAi) WBPaper00005654; (RNAi) WBPaper00006395
- far-1: (RNAi) WBPaper00005654
- fars-1: (RNAi) WBPaper00006395
- flh-1: (RNAi) WBPaper00005599
- fln-1: (RNAi) WBPaper00005654
- fnta-1: (RNAi) WBPaper00005654
- fzy-1: (RNAi) WBPaper00005654; (RNAi) WBPaper00024252
- gei-17: (RNAi) WBPaper00004402
- gen-1: (RNAi) WBPaper00006395; (RNAi) WBPaper00029258
- gex-2: (RNAi) WBPaper00005654
- gex-3: (RNAi) WBPaper00005654; (RNAi) WBPaper00006395; (RNAi) WBPaper00027756
- gkow-1 (G-patch domain and KOW motifs-containing protein homolog 1): (RNAi) WBPaper00005599
- glp-1: (RNAi) WBPaper00027756
- gls-1: (RNAi) WBPaper00029258; (RNAi) WBPaper00033153
- gmd-2: (RNAi) WBPaper00006395
- gpch-1: (RNAi) WBPaper00005654
- grdn-1: (RNAi) WBPaper00006395
- gsy-1: (RNAi) WBPaper00005654
- gtf-2E1: (RNAi) WBPaper00024497
- gtf-2H1: (RNAi) WBPaper00006395
- gtf-2H2C: (RNAi) WBPaper00005654
- ham-3: (RNAi) WBPaper00027756
- hbl-1 (C2H2-type domain-containing protein;Hunchback-like protein): (RNAi) WBPaper00003392; (RNAi) WBPaper00027756
- hel-1: (RNAi) WBPaper00005599
- his-13 (Histone H3): (RNAi) WBPaper00006395
- his-25: (RNAi) WBPaper00006395
- his-31: (RNAi) WBPaper00027756
- his-42: (RNAi) WBPaper00006395
- his-71: (RNAi) WBPaper00005654
- his-9: (RNAi) WBPaper00006395
- hlh-1: (RNAi) WBPaper00027756
- hlh-14: (RNAi) WBPaper00006354
- hlh-2: (RNAi) WBPaper00004492; (RNAi) WBPaper00006354
- hmg-1.2: (RNAi) WBPaper00027756
- hmg-3 (FACT complex subunit ssrp1-B): (RNAi) WBPaper00005654; (RNAi) WBPaper00006395
- hmgs-1: (RNAi) WBPaper00005654
- hmp-2: (RNAi) WBPaper00004402
- hmr-1 (Cadherin-related hmr-1): (RNAi) WBPaper00004402; (RNAi) WBPaper00029258
- hnd-1 (Hand transcription factor 1): (RNAi) WBPaper00005654; (RNAi) WBPaper00006395
- hsp-110: (RNAi) WBPaper00004403; (RNAi) WBPaper00005654
- htz-1: (RNAi) WBPaper00027756
- icd-1: (RNAi) WBPaper00005654
- ifa-3: (RNAi) WBPaper00024590
- ifb-1: (RNAi) WBPaper00024590; (RNAi) WBPaper00006428
- ifc-1: (RNAi) WBPaper00024590
- ifd-2: (RNAi) WBPaper00024590
- ifg-1: (RNAi) WBPaper00005654
- imb-2: (RNAi) WBPaper00005654
- ints-1: (RNAi) WBPaper00004402; (RNAi) WBPaper00006395
- ints-4: (RNAi) WBPaper00004402
- ints-7: (RNAi) WBPaper00005654
- ipgm-1: (RNAi) WBPaper00004402; (RNAi) WBPaper00024424
- irx-1: (RNAi) WBPaper00027756
- jun-1: (RNAi) WBPaper00027756
- K04C2.8: (RNAi) WBPaper00005654
- K07A12.5: (RNAi) WBPaper00004402; (RNAi) WBPaper00006395
- K08E3.11 (ncRNA): (RNAi) WBPaper00004651
- kars-1: (RNAi) WBPaper00005654
- kbp-1: (RNAi) WBPaper00005654; (RNAi) WBPaper00029258
- kin-10 (Casein kinase II subunit beta): (RNAi) WBPaper00027756
- kin-18: (RNAi) WBPaper00005654
- kin-2: (RNAi) WBPaper00005654
- kin-20: (RNAi) WBPaper00027756
- klp-15: (RNAi) WBPaper00006395
- lam-2: (RNAi) WBPaper00006395
- lam-3: (RNAi) WBPaper00006014
- lars-1: (RNAi) WBPaper00005654
- leo-1: (RNAi) WBPaper00005654; (RNAi) WBPaper00006395
- let-19: (RNAi) WBPaper00024228
- let-268: (RNAi) WBPaper00005654
- let-502 (Rho-associated protein kinase let-502): (RNAi) WBPaper00006395
- let-504: (RNAi) WBPaper00004402; (RNAi) WBPaper00006395
- let-526 (ARID domain-containing protein): (RNAi) WBPaper00004402; (RNAi) WBPaper00006395
- let-60: (RNAi) WBPaper00027756
- let-607 (CREB-H transcription factor homolog let-607): (RNAi) WBPaper00006395
- let-721: (RNAi) WBPaper00005654
- lev-11: (RNAi) WBPaper00024497; (RNAi) WBPaper00025227
- lin-13: (RNAi) WBPaper00004403
- lin-23: (RNAi) WBPaper00027756
- lin-35: (RNAi) WBPaper00024215; (RNAi) WBPaper00005931; (RNAi) WBPaper00027756
- lin-40: (RNAi) WBPaper00027756; (RNAi) WBPaper00037678
- lin-5: (RNAi) WBPaper00005654
- lin-9: (RNAi) WBPaper00004403
- linc-109: (RNAi) WBPaper00004402; (RNAi) WBPaper00029258
- lmn-1: (RNAi) WBPaper00006395; (RNAi) WBPaper00005648
- lpr-5 (Lipocalin domain-containing protein): (RNAi) WBPaper00005654
- lrp-1: (RNAi) WBPaper00004651; (RNAi) WBPaper00006395
- lsm-4: (RNAi) WBPaper00006395
- lsm-6: (RNAi) WBPaper00005654
- lsy-22: (RNAi) WBPaper00004402; (RNAi) WBPaper00006395
- M195.2 (Activated in Blocked Unfolded protein response;Cysteine rich repeat-containing domain protein): (RNAi) WBPaper00005654
- mag-1: (RNAi) WBPaper00029258
- mat-3: (RNAi) WBPaper00005654
- mcm-3AP: (RNAi) WBPaper00005654
- mcm-7: (RNAi) WBPaper00029258
- mdt-26: (RNAi) WBPaper00005654
- mdt-8: (RNAi) WBPaper00029258
- mel-26: (RNAi) WBPaper00006395
- mex-6: (RNAi) WBPaper00005654; (RNAi) WBPaper00006395
- mlt-7: (RNAi) WBPaper00006395
- mlt-8: (RNAi) WBPaper00006395
- mog-1: (RNAi) WBPaper00005654; (RNAi) WBPaper00006395; (RNAi) WBPaper00029258
- mom-2: (RNAi) WBPaper00027756
- mom-5: (RNAi) WBPaper00004402; (RNAi) WBPaper00006395; (RNAi) WBPaper00026633; 1 more
- mrck-1: (RNAi) WBPaper00006395
- mrg-1 (Mortality factor related protein 1): (RNAi) WBPaper00026615
- mrpl-28 (Large ribosomal subunit protein bL28m): (RNAi) WBPaper00005654
- mrpl-47: (RNAi) WBPaper00004402
- mspn-1: (RNAi) WBPaper00024497
- mtm-3: (RNAi) WBPaper00027756
- mua-6: (RNAi) WBPaper00024590
- myo-3: (RNAi) WBPaper00006395
- mys-1: (RNAi) WBPaper00027756
- nap-1: (RNAi) WBPaper00027756
- nas-37: (RNAi) WBPaper00004651; (RNAi) WBPaper00005654; (RNAi) WBPaper00006395
- ndg-4: (RNAi) WBPaper00005654
- nduf-11: (RNAi) WBPaper00005654
- nduf-6 (putative NADH dehydrogenase): (RNAi) WBPaper00004402
- nduf-7: (RNAi) WBPaper00029258
- neg-1: (RNAi) WBPaper00005654
- nekl-2: (RNAi) WBPaper00006395; (RNAi) WBPaper00027756
- nemt-1: (RNAi) WBPaper00027756
- nhr-118: (RNAi) WBPaper00037678
- nhr-147: (RNAi) WBPaper00037678
- nhr-149: (RNAi) WBPaper00037678
- nhr-157: (RNAi) WBPaper00037678
- nhr-174: (RNAi) WBPaper00037678
- nhr-23 (Nuclear hormone receptor family member nhr-23): (RNAi) WBPaper00004742
- nhr-247: (RNAi) WBPaper00005654
- nhr-25: (RNAi) WBPaper00024419
- nhr-37: (RNAi) WBPaper00037678
- nhr-8: (RNAi) WBPaper00027756
- nhx-2: (RNAi) WBPaper00006186
- nkb-1: (RNAi) WBPaper00006395
- nlp-17: (RNAi) WBPaper00024497
- nmy-1: (RNAi) WBPaper00005654
- noah-1: (RNAi) WBPaper00006395
- nob-1: (RNAi) WBPaper00004403; (RNAi) WBPaper00005654; (RNAi) WBPaper00006395
- nrf-6: (RNAi) WBPaper00005654
- nssp-35: (RNAi) WBPaper00037678
- nst-1: (RNAi) WBPaper00005654; (RNAi) WBPaper00036429
- nstp-3: (RNAi) WBPaper00029258
- nud-1 (Nuclear migration protein nudC): (RNAi) WBPaper00037678
- nuo-6: (RNAi) WBPaper00004402
- orc-2: (RNAi) WBPaper00024497
- osm-1: (RNAi) WBPaper00037678
- pab-1: (RNAi) WBPaper00024924
- pad-2: (RNAi) WBPaper00024260
- pafo-1: (RNAi) WBPaper00005654; (RNAi) WBPaper00006395
- pap-1: (RNAi) WBPaper00005654; (RNAi) WBPaper00024497
- par-3: (RNAi) WBPaper00005654
- pash-1: (RNAi) WBPaper00005599
- pat-4: (RNAi) WBPaper00006395
- pat-9: (RNAi) WBPaper00005654; (RNAi) WBPaper00006395
- pax-3: (RNAi) WBPaper00006395; (RNAi) WBPaper00024497
- pbrm-1: (RNAi) WBPaper00027756
- pbs-6: (RNAi) WBPaper00024497
- pdi-2: (RNAi) WBPaper00006395
- pfd-1: (RNAi) WBPaper00024497
- pfd-2: (RNAi) WBPaper00005654
- pfd-6: (RNAi) WBPaper00004402; (RNAi) WBPaper00006395
- php-3: (RNAi) WBPaper00037678
- pie-1: (RNAi) WBPaper00037678
- pkc-3 (Protein kinase C-like 3): (RNAi) WBPaper00005654
- pmlr-1: (RNAi) WBPaper00006395
- popl-1: (RNAi) WBPaper00004403
- ppfr-4: (RNAi) WBPaper00024497
- pqn-70: (RNAi) WBPaper00037678
- prp-17 (Pre-mRNA-processing factor 17): (RNAi) WBPaper00006395
- prp-9: (RNAi) WBPaper00005654
- psf-1: (RNAi) WBPaper00005654
- psf-2: (RNAi) WBPaper00004402
- psf-3 (DNA replication complex GINS protein PSF3): (RNAi) WBPaper00006395
- ptp-3: (RNAi) WBPaper00005259
- R53.4: (RNAi) WBPaper00005654
- rab-7: (RNAi) WBPaper00005654; (RNAi) WBPaper00028972
- ran-5: (RNAi) WBPaper00006395
- rbm-26: (RNAi) WBPaper00005654
- rme-8: (RNAi) WBPaper00004402; (RNAi) WBPaper00004509
- rog-1: (RNAi) WBPaper00004651
- rpn-9: (RNAi) WBPaper00005654; (RNAi) WBPaper00006395
- rps-17: (RNAi) WBPaper00006395
- rps-9: (RNAi) WBPaper00005654
- rpt-4: (RNAi) WBPaper00005654
- rsa-1: (RNAi) WBPaper00024497
- rtfo-1: (RNAi) WBPaper00005654
- ruvb-1: (RNAi) WBPaper00005599
- sand-1: (RNAi) WBPaper00028972
- sbp-1: (RNAi) WBPaper00004403
- scc-2: (RNAi) WBPaper00005654
- sdc-2: (RNAi) WBPaper00027756
- sdha-1: (RNAi) WBPaper00005654
- sdhb-1: (RNAi) WBPaper00005654
- sec-24.2: (RNAi) WBPaper00005654; (RNAi) WBPaper00006395
- set-16: (RNAi) WBPaper00005654; (RNAi) WBPaper00027756
- sex-1: (RNAi) WBPaper00005654; (RNAi) WBPaper00024497; (RNAi) WBPaper00029258
- sfa-1 (Branchpoint-bridging protein): (RNAi) WBPaper00005654
- skr-10: (RNAi) WBPaper00029258
- skr-7: (RNAi) WBPaper00006395; (RNAi) WBPaper00029258
- skr-8: (RNAi) WBPaper00005599
- skr-9: (RNAi) WBPaper00005599
- sld-2: (RNAi) WBPaper00029258
- sma-1: (RNAi) WBPaper00005654
- snu-13: (RNAi) WBPaper00005654
- sop-3: (RNAi) WBPaper00027756
- sor-1: (RNAi) WBPaper00004403
- sos-1: (RNAi) WBPaper00024614
- sox-2: (RNAi) WBPaper00027756
- spc-1 (Spectrin alpha chain): (RNAi) WBPaper00004651; (RNAi) WBPaper00005654; (RNAi) WBPaper00006395
- spd-1: (RNAi) WBPaper00005654
- spdl-1: (RNAi) WBPaper00005654
- sptf-3: (RNAi) WBPaper00004402
- spv-1 (F-BAR domain-containing protein;Spermathecal Physiology Variant): (RNAi) WBPaper00005654
- sqt-3: (RNAi) WBPaper00006395
- srpa-72 (Signal recognition particle subunit SRP72): (RNAi) WBPaper00005654
- sun-1: (RNAi) WBPaper00005654
- sur-2: (RNAi) WBPaper00037678
- swsn-3: (RNAi) WBPaper00027756
- swsn-7: (RNAi) WBPaper00005654
- swsn-9: (RNAi) WBPaper00027756
- syf-2: (RNAi) WBPaper00006395
- sys-1: (RNAi) WBPaper00004402; (RNAi) WBPaper00006395
- T02G5.7: (RNAi) WBPaper00005654
- T02H6.11: (RNAi) WBPaper00005654
- T04A8.7: (RNAi) WBPaper00005654
- T08B2.11: (RNAi) WBPaper00005654
- tac-1: (RNAi) WBPaper00005654
- tads-1: (RNAi) WBPaper00004402
- taf-1: (RNAi) WBPaper00005654; (RNAi) WBPaper00006395; (RNAi) WBPaper00024497
- taf-10: (RNAi) WBPaper00005654; (RNAi) WBPaper00006395
- tbcd-1: (RNAi) WBPaper00005599
- tbx-33: (RNAi) WBPaper00005654; (RNAi) WBPaper00006395
- tbx-8: (allele) WBPaper00006477; (RNAi) WBPaper00006477; (RNAi) WBPaper00024194
- tbx-9: (allele) WBPaper00006477; (RNAi) WBPaper00006395; (RNAi) WBPaper00006477; 1 more
- tcer-1: (RNAi) WBPaper00029258
- ten-1: (RNAi) WBPaper00025239
- thoc-2: (RNAi) WBPaper00004651; (RNAi) WBPaper00005599; (RNAi) WBPaper00006395
- tiar-1: (RNAi) WBPaper00029258
- tin-9.2: (RNAi) WBPaper00024497
- tlf-1: (RNAi) WBPaper00006395
- tln-1 (FERM domain-containing protein;I/LWEQ domain-containing protein;Talin central domain-containing protein): (RNAi) WBPaper00006395
- tni-1: (RNAi) WBPaper00006395
- tol-1: (RNAi) WBPaper00004692
- tomm-22: (RNAi) WBPaper00005654
- trr-1 (Transcription-associated protein 1): (RNAi) WBPaper00027756
- try-12: (RNAi) WBPaper00029258
- tsp-15: (RNAi) WBPaper00024872
- twk-31 (Potassium channel domain-containing protein): (RNAi) WBPaper00006395
- tyms-1: (RNAi) WBPaper00024497
- ulp-1: (RNAi) WBPaper00005654
- unc-105: (RNAi) WBPaper00040284
- unc-112: (RNAi) WBPaper00040284
- unc-15: (RNAi) WBPaper00025227; (RNAi) WBPaper00029258
- unc-45: (RNAi) WBPaper00040284
- unc-53: (RNAi) WBPaper00040284
- unc-54: (RNAi) WBPaper00025227
- unc-55 (Nuclear hormone receptor unc-55): (RNAi) WBPaper00040284
- unc-73: (RNAi) WBPaper00040284
- unc-87 (Protein unc-87): (RNAi) WBPaper00040284
- unc-97: (RNAi) WBPaper00005654
- unc-98: (RNAi) WBPaper00005938
- vab-1: (RNAi) WBPaper00006395
- vab-10 (Calponin-homology (CH) domain-containing protein;GAR domain-containing protein;Microtubule-actin cross-linking factor 1;Nesprin-1;Spectrin beta chain): (RNAi) WBPaper00004402; (RNAi) WBPaper00006395
- vab-19: (RNAi) WBPaper00006395
- vab-7 (Homeobox protein vab-7): (RNAi) WBPaper00005654
- vgln-1 (K Homology domain-containing protein): (RNAi) WBPaper00005654
- vha-5: (RNAi) WBPaper00005654
- vps-11: (RNAi) WBPaper00005654; (RNAi) WBPaper00028972
- vps-32.1: (RNAi) WBPaper00005654
- W02H5.16: (RNAi) WBPaper00026635
- W03C9.5: (RNAi) WBPaper00005654
- wbp-11: (RNAi) WBPaper00005654
- wdr-62: (RNAi) WBPaper00006395
- wve-1: (RNAi) WBPaper00006395
- xpo-1: (RNAi) WBPaper00005654
- Y19D10A.16: (RNAi) WBPaper00006395
- Y37E11B.1: (RNAi) WBPaper00037678
- Y37E11B.2: (RNAi) WBPaper00037678
- Y39A1A.22: (RNAi) WBPaper00004403
- Y49E10.21: (RNAi) WBPaper00005654
- Y57G11C.31: (RNAi) WBPaper00006395
- Y62F5A.11: (RNAi) WBPaper00029258
- zag-1: (RNAi) WBPaper00037678
- zim-3: (RNAi) WBPaper00005599
- ztf-25: (RNAi) WBPaper00037678
- zyg-8: (RNAi) WBPaper00004403
- zyg-9: (RNAi) WBPaper00005654
